Disease: cone-rod dystrophy 12
Species: Drosophila melanogaster
Database: Alliance of Genome Resources disease annotations
Description: A cone-rod dystrophy that has material basis in homozygous or heterozygous mutation in the PROM1 gene on chromosome 4p15.
Identifier: DOID:0111019
Synonyms: CORD12
Parent terms: is a cone-rod dystrophy
Evidence codes: IEA electronic annotation

Associated genes (2):
- promL (prominin-like): implicated via orthology, IEA based on PROM1 (Hsa)
- CG45067 (uncharacterized protein): implicated via orthology, IEA based on PROM1 (Hsa)
